Organism: Mus musculus
Source: Mouse Genome Informatics, Mammalian Phenotype annotations of single-gene genotypes

Genes whose perturbation gives this phenotype (1):
- Fen1 (flap structure specific endonuclease 1): Fen1<tm2Klng>/Fen1<tm2Klng> PMID:18559501

Phenotype: increased spleen B cell follicle number
increase in the number of areas of the white pulp where the affinity maturation of B cells and the generation of memory B cells and plasma cells occur
Identifier: MP:0014262
Synonyms: elevated spleen B lymphocyte follicle number; increased splenic B cell follicle number
Parent terms: is a abnormal spleen B cell follicle number
